Disease: syndromic X-linked intellectual disability 94
Species: Xenopus laevis
Database: Alliance of Genome Resources disease annotations
Description: A syndromic X-linked intellectual disability characterized by moderate intellectual disability with variable occurrence of asthenic body habitus, dysmorphic features, autistic features, macrocephaly, seizures, myoclonic jerks, and hyporeflexia that has material basis in mutation in the GRIA3 gene on chromosome Xq25.
Identifier: DOID:0060823
Synonyms: disrupted sleep-wake cycle with developmental delay and learning difficulty; GRIA3-RELATED CONDITION; MENTAL RETARDATION, X-LINKED, SYNDROMIC 29; mental retardation, X-linked, syndromic, Wu type; MRX94; MRXS29
Parent terms: is a syndromic X-linked intellectual disability
Evidence codes: IEA electronic annotation

Associated genes (2):
- gria3.L (glutamate receptor, ionotropic, AMPA 3 L homeolog): implicated via orthology, IEA based on GRIA3 (Hsa)
- gria3.S (glutamate receptor, ionotropic, AMPA 3 S homeolog): implicated via orthology, IEA based on GRIA3 (Hsa)
